Phenotype: postsynaptic density
Species: Drosophila melanogaster
Database: FlyBase phenotype annotations (phenotypic class, or the anatomical structure affected)

Genes whose perturbation gives this phenotype (5):
- Nlg1 (Neuroligin 1): Nlg1<Δ46> (third instar larval stage) PMID:27838296
- unc-104 (uncoordinated-104): unc-104<bris> (third instar larval stage) PMID:23770702
- Nlg2 (Neuroligin 2): Nlg2<CL2> PMID:23136438
- Syp (Syncrip): Syp<e00286> (third instar larval stage) PMID:25171887
- Nrx-1 (Neurexin 1): Nrx-1<273> (third instar larval stage) PMID:27838296; Nrx-1<273> PMID:23136438
